microRNA set: Myeloid neoplasm
Species: Homo sapiens
Database: miEAA, MNDR precursor

microRNAs (1):
hsa-let-7c
